Organism: Homo sapiens
Source: Harmonizome dataset GO Molecular Function Annotations 2015
Set type: molecular function

Genes (33):
B3GAT1, B3GAT2, B3GAT3, B3GNT1, CHPF, CHPF2, CHSY1, CHSY3, CSGALNACT1, EXT1, EXT2, LARGE1, LARGE2, UGT1A1, UGT1A10, UGT1A3, UGT1A4, UGT1A5, UGT1A6, UGT1A7, UGT1A8, UGT1A9, UGT2A3, UGT2B10, UGT2B11,
UGT2B15, UGT2B17, UGT2B28, UGT2B4, UGT2B7, UGT3A1, UGT3A2, UGT8

Set: glucuronosyltransferase activity
Catalysis of the reaction: UDP-glucuronate + acceptor = UDP + acceptor beta-D-glucuronoside. (Gene Ontology, GO_0015020)
Link: http://amigo.geneontology.org/amigo/term/GO:0015020
